Phenotype: mesothoracic tarsal bristle
Species: Drosophila melanogaster
Database: FlyBase phenotype annotations (phenotypic class, or the anatomical structure affected)
Description: Any microchaeta (FBbt:00005182) that is part of some mesothoracic tarsal segment (FBbt:00004690).
Identifier: FBbt:00004393
Parent terms: is a microchaeta; is a mesothoracic leg mechanosensory bristle; part of mesothoracic tarsal segment
Child terms with annotated genes: mesothoracic tarsal bristle longitudinal row (10)

Genes whose perturbation gives this phenotype (9):
- shi (shibire): shi<1> (heat sensitive) PMID:28305529; shi<1> PMID:28305528
- hry (hairy): hry<unspecified> PMID:28305529
- Gug (Grunge): Gug<35> (somatic clone) PMID:11874908
- l(1)63 (lethal (1) 63): l(1)63<1> (heat sensitive) PMID:28305528
- ac (achaete): ac<Hw-1> PMID:28305529; ac<3> PMID:28305529; ac<Hw-49c> PMID:28305529; 2 more
- pyd (polychaetoid): pyd<unspecified> PMID:28305529
- sc (scute): sc<4> PMID:28305529; sc<7> PMID:28305529; sc<L8> PMID:28305529; 4 more
- amos (absent MD neurons and olfactory sensilla): amos<Tft> PMID:28305529
- N (Notch): N<spl-1> PMID:28305529; N<l1N-ts1> (heat sensitive) PMID:28305529; N<l1N-ts1> (heat sensitive) PMID:28305528

Further genes annotated to more specific terms (8):
fu en ptc hh ci sgg dachs wg
